Organism: Homo sapiens
Source: MSigDB 2026.2.Hs, GO biological process

Members (45):
ABCB10, ACVR1B, ACVR2A, ANKRD54, ARNT, BRD1, CDK6, ETS1, FOXO3, GATA1, GLUL, HIF1A, HMGB2, HOXA5, HSPA1A, HSPA1B, HSPA9, INHBA, ISG15, KAT7, KDM1A, KLF13, LDB1, LYN, MAFB,
MAPK14, MED1, MIMS2, MIR221, MIR222, MIR486-1, NCKAP1L, P4HTM, PRKDC, PRMT1, RHEX, SPI1, STAT1, STAT3, STAT5B, TAL1, ZFP36, ZFP36L1, ZFPM1, ZNF16

Gene list: GOBP_REGULATION_OF_ERYTHROCYTE_DIFFERENTIATION
regulation of erythrocyte differentiation
Exact source: GO:0045646
